microtubule plus end polymerase (GO:0061863)
Homo sapiens, miEAA, GO Annotations indirect mature

microRNAs (10):
- hsa-miR-103a-3p
- hsa-miR-130b-3p
- hsa-miR-155-5p
- hsa-miR-15b-5p
- hsa-miR-16-5p
- hsa-miR-186-5p
- hsa-miR-18a-5p
- hsa-miR-21-5p
- hsa-miR-34a-5p
- hsa-miR-484
